# response to axon injury (GO:0048678)

Organism: Homo sapiens
Source: miEAA, GO Annotations indirect mature

microRNAs (160):
hsa-let-7a-5p, hsa-let-7b-5p, hsa-let-7c-5p, hsa-let-7d-5p, hsa-let-7e-5p, hsa-let-7f-5p, hsa-let-7g-5p, hsa-let-7i-5p, hsa-miR-106b-5p, hsa-miR-10a-5p, hsa-miR-1207-5p, hsa-miR-1224-3p, hsa-miR-1249-3p, hsa-miR-1249-5p, hsa-miR-1273h-5p, hsa-miR-1288-5p, hsa-miR-1294, hsa-miR-1295b-5p, hsa-miR-146a-3p, hsa-miR-149-3p, hsa-miR-155-3p, hsa-miR-181b-2-3p, hsa-miR-181b-3p, hsa-miR-1827, hsa-miR-1909-3p,
hsa-miR-1910-3p, hsa-miR-1912-3p, hsa-miR-193b-3p, hsa-miR-197-3p, hsa-miR-202-3p, hsa-miR-206, hsa-miR-218-5p, hsa-miR-219b-3p, hsa-miR-26b-5p, hsa-miR-298, hsa-miR-302f, hsa-miR-3064-3p, hsa-miR-30a-5p, hsa-miR-30b-3p, hsa-miR-30b-5p, hsa-miR-30c-1-3p, hsa-miR-30c-2-3p, hsa-miR-30c-5p, hsa-miR-30d-5p, hsa-miR-30e-5p, hsa-miR-3122, hsa-miR-3126-5p, hsa-miR-3130-5p, hsa-miR-3160-3p, hsa-miR-3179,
hsa-miR-3192-5p, hsa-miR-3194-5p, hsa-miR-3202, hsa-miR-335-5p, hsa-miR-342-5p, hsa-miR-34a-5p, hsa-miR-3612, hsa-miR-3616-5p, hsa-miR-3667-3p, hsa-miR-3674, hsa-miR-3685, hsa-miR-3689a-3p, hsa-miR-3689b-3p, hsa-miR-3689c, hsa-miR-375-3p, hsa-miR-377-3p, hsa-miR-378a-3p, hsa-miR-383-3p, hsa-miR-383-5p, hsa-miR-3913-5p, hsa-miR-423-3p, hsa-miR-425-3p, hsa-miR-4297, hsa-miR-4420, hsa-miR-4452,
hsa-miR-4458, hsa-miR-4476, hsa-miR-4482-5p, hsa-miR-4487, hsa-miR-4500, hsa-miR-450a-1-3p, hsa-miR-4539, hsa-miR-455-3p, hsa-miR-4635, hsa-miR-4649-3p, hsa-miR-4651, hsa-miR-4664-5p, hsa-miR-4676-5p, hsa-miR-4680-3p, hsa-miR-4691-3p, hsa-miR-4703-3p, hsa-miR-4710, hsa-miR-4714-5p, hsa-miR-4715-3p, hsa-miR-4717-3p, hsa-miR-4728-5p, hsa-miR-4738-5p, hsa-miR-4763-3p, hsa-miR-4786-5p, hsa-miR-4802-3p,
hsa-miR-484, hsa-miR-490-3p, hsa-miR-495-5p, hsa-miR-504-5p, hsa-miR-542-3p, hsa-miR-548ao-5p, hsa-miR-548ax, hsa-miR-558, hsa-miR-5581-5p, hsa-miR-5585-5p, hsa-miR-5586-5p, hsa-miR-5589-3p, hsa-miR-5683, hsa-miR-5694, hsa-miR-573, hsa-miR-575, hsa-miR-608, hsa-miR-6499-3p, hsa-miR-650, hsa-miR-6511a-5p, hsa-miR-6513-5p, hsa-miR-6516-5p, hsa-miR-6717-5p, hsa-miR-6722-3p, hsa-miR-6726-3p,
hsa-miR-6731-5p, hsa-miR-6732-3p, hsa-miR-6737-5p, hsa-miR-6746-5p, hsa-miR-6747-5p, hsa-miR-6771-5p, hsa-miR-6777-3p, hsa-miR-6779-5p, hsa-miR-6780a-5p, hsa-miR-6783-5p, hsa-miR-6785-5p, hsa-miR-6788-5p, hsa-miR-6797-5p, hsa-miR-6799-5p, hsa-miR-6808-5p, hsa-miR-6812-5p, hsa-miR-6819-5p, hsa-miR-6858-3p, hsa-miR-6875-3p, hsa-miR-6875-5p, hsa-miR-6876-5p, hsa-miR-6878-5p, hsa-miR-6883-5p, hsa-miR-6890-5p, hsa-miR-6893-5p,
hsa-miR-7106-5p, hsa-miR-7160-5p, hsa-miR-7851-3p, hsa-miR-7977, hsa-miR-8053, hsa-miR-8065, hsa-miR-8085, hsa-miR-887-5p, hsa-miR-940, hsa-miR-98-5p
